negative regulation of sister chromatid cohesion (GO:0045875)
Homo sapiens, miEAA, GO Annotations indirect mature

microRNAs (49):
- hsa-miR-3679-3p
- hsa-miR-603
- hsa-let-7i-5p
- hsa-miR-196a-5p
- hsa-miR-4458
- hsa-miR-1287-3p
- hsa-miR-4446-5p
- hsa-miR-3927-3p
- hsa-let-7e-5p
- hsa-miR-149-5p
- hsa-miR-20a-3p
- hsa-miR-4500
- hsa-miR-8063
- hsa-miR-1306-5p
- hsa-miR-6515-5p
- hsa-let-7c-5p
- hsa-miR-2355-5p
- hsa-miR-2467-5p
- hsa-let-7a-5p
- hsa-miR-4650-3p
- hsa-miR-3941
- hsa-miR-6851-5p
- hsa-miR-3675-3p
- hsa-miR-148a-3p
- hsa-miR-10a-5p
- hsa-miR-210-3p
- hsa-miR-3975
- hsa-miR-485-5p
- hsa-let-7d-5p
- hsa-let-7b-5p
- hsa-miR-6831-5p
- hsa-miR-6813-3p
- hsa-miR-4443
- hsa-miR-3689d
- hsa-miR-8485
- hsa-miR-615-3p
- hsa-miR-329-3p
- hsa-miR-323b-3p
- hsa-miR-362-3p
- hsa-let-7g-5p
- hsa-miR-98-5p
- hsa-miR-3188
- hsa-miR-4773
- hsa-miR-193b-3p
- hsa-let-7f-5p
- hsa-miR-6793-3p
- hsa-miR-432-5p
- hsa-miR-6815-3p
- hsa-miR-6884-5p
